GO term: progesterone receptor signaling pathway
Species: Gallus gallus
Database: Gene Ontology annotations
Description: A nuclear receptor-mediated signaling pathway initiated by a progesterone binding to an intracellular receptor of the nuclear receptor protein family, and ending with regulation of a downstream cellular process, e.g. transcription.
Identifier: GO:0050847
Synonyms: intracellular progesterone receptor signaling pathway; nuclear receptor-mediated progesterone signaling pathway; progesterone receptor signalling pathway
Parent terms: is a nuclear receptor-mediated steroid hormone signaling pathway
Aspect: biological process
Evidence codes: IBA biological aspect of ancestor; IEA electronic annotation

Genes annotated directly (1):
- SRC (SRC proto-oncogene, non-receptor tyrosine kinase): involved in, IBA

Genes annotated directly: involved in, IEA (6):
- NEDD4 (NEDD4 E3 ubiquitin protein ligase)
- PGR (progesterone receptor)
- UBE3A (ubiquitin protein ligase E3A)
- UBR5 (ubiquitin protein ligase E3 component n-recognin 5)
- WBP2 (WW domain binding protein 2)
- ZDHHC7 (zinc finger DHHC-type containing 7)
